# RARS

Organism: Homo sapiens
Source: miEAA, NPInter mature

microRNAs (13):
- hsa-miR-100-5p
- hsa-miR-152-3p
- hsa-miR-154-3p
- hsa-miR-324-3p
- hsa-miR-331-3p
- hsa-miR-376a-3p
- hsa-miR-376b-3p
- hsa-miR-431-5p
- hsa-miR-452-3p
- hsa-miR-4676-3p
- hsa-miR-487a-3p
- hsa-miR-877-3p
- hsa-miR-892c-3p
